MKN7 STOMACH TenPx17
Homo sapiens, Enrichr library CCLE Proteomics 2020

Set type: proteins with high abundance in a cell line or tissue by mass spectrometry
Resource: https://portals.broadinstitute.org/ccle

Genes (358):
ABHD15 ADAM10 ADAMTS12 ADAMTSL4 ADCY3 ADGRG2 ADGRV1 AFG3L2 AHNAK AKAP12 ALCAM ALDOB ALG8 ALPP ANGEL1 ANKLE2 ANKRD13A ANLN ANO2 ANXA2 ANXA9 AP1G2 APMAP AREL1 ARFRP1
ARHGEF26 ARHGEF3 ARL6IP1 ASAP1 ASB3 ATP11A ATR AUP1 AURKA AURKAIP1 AXL BAIAP2 BCL2L12 BET1L BFAR BORA BTN3A2 C19orf53 C1D CACNA1A CADM1 CAMK2G CCDC112 CCDC134 CCDC9B
CCL5 CD151 CD40 CD81 CDC42EP2 CDC42EP3 CDCA8 CDIPT CDK12 CDK5RAP1 CDKL5 CDKN2D CDYL2 CEBPG CHD8 CHID1 CHST12 CHTF18 CMTR1 CNNM1 COL12A1 COL4A6 COL6A5 COLEC10 CRIM1
CRYBG2 CSNK1D CSNK1E CST6 CSTF3 CTNNAL1 CTSF CTSV CYP1A1 CYP3A7 DAAM1 DAG1 DAPK1 DCAF8 DDX60L DEK DHCR7 DHRS1 DHX35 DISP2 DMKN DNAH12 DNAJC16 DNAJC5 DNTT
DSE DST DTNA DTNB DYSF EDEM2 EDIL3 EFR3A EPB41L2 EPHA4 EPHB2 ERBB2 ERCC6 ERGIC3 ERP44 EXT1 EXT2 F3 FABP3 FAM111A FBXL20 FBXO21 FBXO28 FER1L6 FGD3
FOLR1 FRAS1 FSIP2 FZD7 GABPB1 GGT5 GIMAP2 GJB3 GJC1 GM2A GNG10 GNG4 GOLGA8O GOPC GPAM GPR107 GRAMD2B HAPSTR1 HBEGF HCCS HGFAC HLA-B HLA-F HMGCR HOMER3
HOXC11 HSD3B1 HTRA3 ICOSLG IGFBP4 IGHMBP2 IGSF9 INHBA ITGA10 ITGBL1 JAK1 JPH2 JSRP1 JUN KCNJ15 KDM2A KDM8 KIF4A KIF4B KLHL22 L1CAM LAMA3 LAMC1 LMBR1 LMOD1
LRP11 LYRM4 MAPK13 MASP1 MAVS MBOAT2 MED1 MED18 MED23 MED7 MELK MFAP5 MFSD8 MGAT2 MGME1 MIMS1 MMP14 MRPL28 MSMO1 MTA2 MTG2 MTTP NARS2 NDC80 NDFIP2
NELFB NF2 NIN OAF OCC1 ODAD2 OLR1 PALM2AKAP2 PALS2 PAMR1 PARD6B PARP12 PCNX1 PCSK9 PDCD1LG2 PDIA6 PDS5B PGAP3 PGRMC2 PHLDB2 PI4KAP2 PIEZO1 PIGG PIGU PIK3R6
PIP5K1A PIP5K1C PISD PLAT PLEKHA7 PLK1 PLSCR3 POC1A POMGNT2 POP5 PORCN PPP4R3B PPT2 PRKDC PRP4K PRR11 PRSS23 PTDSS2 PTPN2 QSOX1 QSOX2 RAB10 RAB11FIP5 RADX RALA
RALBP1 RBMXL2 RBMXL3 REEP1 RHOBTB3 RNASEH1 RNF223 RNMT SAE1 SAMD9 SAV1 SCAI SCAP SCD SCD5 SDC4 SEC11A SEMA5A SEMA7A SERPINB2 SERPINE1 SETBP1 SGMS1 SIRT3 SLC23A2
SLC25A22 SLC25A29 SLC29A1 SLC33A2 SLC38A4 SLC39A10 SLC41A3 SLC44A2 SLCO2A1 SMARCA4 SMPD1 SNTA1 SPANXB1 SPECC1L SPG7 SPTAN1 SPTBN1 SPTBN4 STAG2 STARD3 STAU1 STIM1 SUMF1 SYS1 TACC1
TAPBPL TBC1D20 TEAD1 TEAD2 TENM3 TENM4 TENT4A TET2 TEX2 TGFBR1 TGOLN2 THAP12 THBS1 THBS2 TIMP2 TLE1 TLK2 TLL1 TM9SF2 TMEM143 TMEM230 TNFSF15 TOP2A TOR1AIP2 TPRN
TRANK1 TRIL TRIM41 TRMT1 TSPAN6 TTC21A TWSG1 UACA UBA2 UBE2J1 UBL3 UBR5 UGCG UGT1A1 UNC45A UPK1B UPK2 UQCC1 USP1 VAPB VASN VGLL1 VKORC1L1 VSIG1 WDR4
WLS WTIP YLPM1 ZBTB43 ZDHHC4 ZFYVE26 ZNF114 ZNF668
